Organism: Danio rerio
Source: ZFIN single-gene phenotypes, by affected structure or process
Aspect: biological process

Genes whose perturbation gives this phenotype (1):
- phox2a (paired like homeobox 2A): (disrupted) phox2a<m811/m811> ZDB-PUB-991129-3; (disrupted) phox2a<m812/m812> ZDB-PUB-991129-3

Phenotype: noradrenergic neuron development
The process whose specific outcome is the progression of a noradrenergic neuron over time, from initial commitment of the cell to a specific fate, to the fully functional differentiated cell.
Identifier: GO:0003358
Synonyms: norepinephrine secreting neuron development
Parent terms: is a neuron development; part of noradrenergic neuron differentiation
